microRNA set: Fat digestion and absorption
Species: Rattus norvegicus
Database: miEAA, KEGG mature

microRNAs (4):
rno-miR-30a-5p, rno-miR-125a-5p, rno-miR-125a-3p, rno-miR-455-5p
